Organism: Homo sapiens
Source: ChEA3 tissue library, muscle
Content: genes co-expressed with the factor in samples of this tissue

Co-expressed genes (300):
SPATC1L, GRINA, RHBDD2, MOSPD3, RTL8C, ZDHHC8, PGLS, WIZ, SLC75A1, GPR137, GNB2, PTMS, MROH6, FAM174C, PCGF2, TMEM259, LDOC1, RAB11B, SDF4, NPDC1, TMEM115, CYB5R3, RING1, PGAP6, SHKBP1,
NRSN2, PRAF2, PIGQ, GLI4, UBE2I, CDIPT, SCAMP4, FKBP8, IDUA, LMF2, TUBG2, RTL8A, AGPAT1, TRAPPC1, AC018755.16, FAAP20, DPM2, PIK3R2, GAS2L1, ABHD12, PIERCE1, TMEM240, ARHGDIA, SGSH, EFEMP2,
CD81, CHID1, ARSA, MAP1S, RHOG, YIPF3, C1orf159, GRN, B3GALT6, BBLN, POLR2E, C8orf82, MED15, GPAA1, FBXL6, SCARF2, ATP6V0C, MGAT4B, RNF26, KLHL17, SCAMP2, MLF2, CCDC85B, CAPNS1, ZYX,
SLC10A3, ZDHHC12, NSMF, SORBS3, MEN1, IKBKG, ZMIZ2, ATN1, RBCK1, OTUD5, PAXX, PUSL1, AP2A1, MAPK7, CTXN1, ACD, PPDPF, SSBP4, SLC25A39, JOSD2, EVA1B, RPUSD1, ZNF444, RAVER1, CSK,
SYDE1, KLF16, RBM42, SHISA5, TRIR, NDOR1, SSH3, MARVELD1, MED29, RPL28, KDELR1, PTDSS2, ZNF837, MBOAT7, GPX1, MTCH1, TRIP6, LRRC75B, RUSF1, CLPTM1, SMPD1, MED16, G6PC3, NADK, MANBAL,
TAF6, B3GAT3, INAFM1, TRAPPC14, SIRT6, ATP13A1, TSC22D4, C17orf100, PSKH1, SLC25A1, SLC35H1, FNDC10, TMEM184B, LRFN3, PCNX3, GPR108, REEP4, SIGIRR, TSPAN4, SLC39A13, DAP, HPS1, RTL8B, ZFPM1, PPP1R12C,
PIP5K1C, WFS1, SNAPC2, RABAC1, AP2A2, PLPPR2, TMEM198, TMEM256-PLSCR3, SRM, SIX5, FAAP100, VPS9D1, PIGT, FBRS, NME3, CLCN7, POLR2L, MLLT1, RRAS, SLC52A2, BAX, SCAF1, PPP6R1, TFE3, SF3A2,
COPE, UBE2J2, RAB34, CHMP1A, CAPN1, NME4, MAPK3, FBXL12, SAMD4B, LIME1, TMEM222, HMG20B, SF3B4, SLC38A12, PRRT1, HDAC7, TRAF7, LMF1, GIPC1, CLIP3, ZNF513, STRN4, PCED1A, GNAI2, MTX1,
DXO, CCS, PEPD, HM13, PRXL2B, ENTREP3, APC2, HEBP1, CHST14, TMEM214, GNA12, TGFB1I1, STX5, CBARP, SLC1A5, RELA, NCDN, CNOT3, FLOT2, MINK1, MVB12A, TGFB1, G6PD, PEMT, RFNG,
TP53I13, EGLN2, SLC35B2, SLC35C1, SLC25A22, SAMD10, R3HDM4, ALG3, TMEM129, OTUB1, ZNF598, NAGLU, ZNF581, NUCB1, RANBP3, IRF3, ABHD17A, ZGLP1, BSG, FGD1, SELENON, ATG4B, TSEN34, EML3, RAB5C,
LRP10, FZD2, MGAT1, DPP7, CST3, ADAT3, RHBDD3, ADISSP, CDK9, CYBC1, CHPF, CHTF8, VASN, FBXW9, CSNK1D, SPHK2, JMJD8, C9orf50, CREB3L1, FHIP2B, TCEA2, RAB4B, RGS19, CXXC1, DDA1,
CCDC102A, MMP24OS, ABHD8, CORO1B, BLOC1S4, SCAND1, C1QTNF12, NAT14, LRRC14, ADCK5, LYPLA2, PCSK4, C1orf122, SPATA2L, TAX1BP3, TRMT61A, ATF6B, APRT, CRTC1, APOBEC3C, GBA1, ENKD1, ARHGAP1, RCE1, TPD52L2

Transcription factor: ZNF580 (zinc finger protein 580)
